Organism: Xenopus laevis
Source: Gene Ontology annotations
Aspect: biological process
Evidence codes: ISS sequence or structural similarity

Genes annotated directly (3):
- has1.S (hyaluronan synthase 1 S homeolog): acts upstream of or within, ISS
- has2.S (hyaluronan synthase 2 S homeolog): acts upstream of or within, ISS
- has3.S (hyaluronan synthase 3 S homeolog): acts upstream of or within, ISS

Further genes annotated to more specific terms (2):
- pxdn.L (peroxidasin L homeolog)
- pxdn.S (peroxidasin S homeolog)

GO term: extracellular matrix assembly
The aggregation, arrangement and bonding together of the extracellular matrix.
Identifier: GO:0085029
Parent terms: is a cellular component assembly; is a extracellular matrix organization
Child terms with annotated genes: basement membrane assembly (2)
